Gene set: ucp2
Organism: Homo sapiens
Source: Harmonizome dataset GeneRIF Biological Term Annotations
Set type: biological term
Association: gene-biological term associations from literature-supported statements describing functions of genes
Measurement: association by literature curation
uncoupling protein 2 (mitochondrial, proton carrier). Mitochondrial uncoupling proteins (UCP) are members of the larger family of mitochondrial anion carrier proteins (MACP). UCPs separate oxidative phosphorylation from ATP synthesis with energy dissipated as heat, also referred to as the mitochondrial proton leak. UCPs facilitate the transfer of anions from the inner to the outer mitochondrial membrane and the return transfer of protons from the outer to the inner mitochondrial membrane. They also reduce the mitochondrial membrane potential in mammalian cells. Tissue specificity occurs for the different UCPs and the exact methods of how UCPs transfer H+/OH- are not known. UCPs contain the three homologous protein domains of MACPs. This gene is expressed in many tissues, with the greatest expression in skeletal muscle. It is thought to play a role in nonshivering thermogenesis, obesity and diabetes. Chromosomal order is 5'-UCP3-UCP2-3'. [provided by RefSeq, Jul 2008] (NCBI Entrez Gene Database, 7351)

Genes (22):
- ADRB3 (adrenoceptor beta 3)
- ANGPT1 (angiopoietin 1)
- CCL8 (C-C motif chemokine ligand 8)
- CYP11A1 (cytochrome P450 family 11 subfamily A member 1)
- ERBB2 (erb-b2 receptor tyrosine kinase 2)
- ESR1 (estrogen receptor 1)
- FOXA1 (forkhead box A1)
- FTO (FTO alpha-ketoglutarate dependent dioxygenase)
- GCK (glucokinase)
- INS (insulin)
- KCNJ11 (potassium inwardly rectifying channel subfamily J member 11)
- LEP (leptin)
- LRRK2 (leucine rich repeat kinase 2)
- MIR133A1 (microRNA 133a-1)
- NOS3 (nitric oxide synthase 3)
- PPARA (peroxisome proliferator activated receptor alpha)
- SLC25A14 (solute carrier family 25 member 14)
- SLC25A27 (solute carrier family 25 member 27)
- TRPA1 (transient receptor potential cation channel subfamily A member 1)
- TRPM8 (transient receptor potential cation channel subfamily M member 8)
- UCP2 (uncoupling protein 2)
- UCP3 (uncoupling protein 3)
